PMC6627235-EMBJ-38-e101082-s005.xlsx-Proteins UP STIL-KO-Hs Orthologue
Homo sapiens, Enrichr library Rummagene signatures

Study: PMC6627235
Set type: gene sets mined from supplementary tables of open-access papers
Resource: https://rummagene.com/

Labelled up (22):
CENPF CCNDBP1 NUF2 IDH2 MMP9 PLK4 ATP5F1D IDH3A PDHB CEP350 EXOC7 ATP5F1C AKTIP ACAD9 HOOK3 DYNC1LI2 PPP2CA ETFA HSD17B10 TRIM37 SSX2IP EIF4A1
